Organism: Homo sapiens
Source: miEAA, miRTarBase mature

microRNAs (1):
- hsa-miR-423-3p

microRNA set: TBCE
